Compound: PD218728
Species: Homo sapiens
Database: Probes & Drugs

Targets (6):
- LMNA (lamin A/C): biochemical pActivity 4.45
- SMN1 (survival of motor neuron 1, telomeric): biochemical pActivity 5.25
- AR (androgen receptor): cellular pActivity 5.37
- TP53 (tumor protein p53): biochemical pActivity 4.7
- RORC (RAR related orphan receptor C): biochemical pActivity 5.45
- NPC1 (NPC intracellular cholesterol transporter 1): biochemical pActivity 5.2
